# CATSPER4

Organism: Homo sapiens
Source: miEAA, miRTarBase mature

microRNAs (16):
hsa-miR-4530, hsa-miR-3183, hsa-miR-338-3p, hsa-miR-6841-3p, hsa-miR-6769b-3p, hsa-miR-6772-3p, hsa-miR-7111-3p, hsa-miR-5193, hsa-miR-1915-5p, hsa-miR-7110-3p, hsa-miR-5586-5p, hsa-miR-502-5p, hsa-miR-660-3p, hsa-miR-5196-3p, hsa-miR-4723-3p, hsa-miR-6845-3p
